GO term: rhythmic behavior
Species: Drosophila melanogaster
Database: Gene Ontology annotations
Description: The specific behavior of an organism that recur with measured regularity.
Identifier: GO:0007622
Synonyms: rhythmic behavioral response to stimulus; rhythmic behaviour; rhythmic behavioural response to stimulus
Parent terms: is a behavior
Child terms with annotated genes: circadian behavior (76)
Aspect: biological process
Evidence codes: IMP mutant phenotype; TAS traceable author statement

Genes annotated directly (13):
- CkIIbeta (Casein kinase II beta subunit): involved in, TAS PMID:12486701
- Clk (Clock): involved in, TAS PMID:12486701
- CrebB (Cyclic-AMP response element binding protein B): involved in, TAS PMID:12111533; TAS PMID:12486701
- cyc (cycle): involved in, TAS PMID:12486701
- Mid1 (Mid1): involved in, IMP PMID:28634443
- na (narrow abdomen): involved in, IMP PMID:28634443
- per (period): involved in, TAS PMID:12486701
- Pka-C1 (Protein kinase, cAMP-dependent, catalytic subunit 1): involved in, IMP PMID:7946340
- Pka-R2 (Protein kinase, cAMP-dependent, regulatory subunit type 2): involved in, TAS PMID:12486701
- sgg (shaggy): involved in, TAS PMID:12486701
- tim (timeless): involved in, TAS PMID:12486701
- to (takeout): involved in, TAS PMID:12486701
- vri (vrille): involved in, TAS PMID:12486701

Further genes annotated to more specific terms (65):
- Ac3 (Adenylate cyclase 3)
- Adar (Adenosine deaminase acting on RNA)
- Atx2 (Ataxin-2)
- Bdbt (Bride of doubletime)
- BTBD9 (BTB (POZ) domain containing 9)
- Bx (Beadex)
- CkIIalpha (casein kinase IIalpha)
- cry (cryptochrome)
- cu (curled)
- Cul3 (Cullin 3)
- DAT (Dopamine transporter)
- dco (discs overgrown)
- Dh44 (Diuretic hormone 44)
- disco (disconnected)
- dlg1 (discs large 1)
- dome (domeless)
- dysc (dyschronic)
- fbl (fumble)
- Fmr1 (Fragile X messenger ribonucleoprotein 1)
- foxo (forkhead box, sub-group O)
- Hk (Hyperkinetic)
- hop (hopscotch)
- Hr51 (Hormone receptor 51)
- HSPBAP1 (HSPB1 associated protein 1)
- Ih (I[[h]] channel)
- Ilp2 (Insulin-like peptide 2)
- Ilp3 (Insulin-like peptide 3)
- Irk1 (Inwardly rectifying potassium channel 1)
- ITP (Ion transport peptide)
- jet (jetlag)
- JMJD5 (Jumonji domain containing 5)
- JMJD6 (Jumonji domain containing 6)
- JMJD7 (Jumonji domain containing 7)
- kairos (kairos)
- kay (kayak)
- Kdm2 (Lysine demethylase 2)
- Kdm3 (Lysine demethylase 3)
- Kdm4A (Lysine demethylase 4A)
- Kdm4B (Lysine demethylase 4B)
- Kdm5 (Lysine demethylase 5)
- lark (lark)
- Mef2 (Myocyte enhancer factor 2)
- mir-279 (mir-279 stem loop)
- nej (nejire)
- Nf1 (Neurofibromin 1)
- Nipped-B (Nipped-B)
- NO66 (Nucleolar protein 66)
- NPF (neuropeptide F)
- Oga (O-GlcNAcase)
- Ork1 (Open rectifier K[+] channel 1)
- Pdf (Pigment-dispersing factor)
- Pdfr (Pigment-dispersing factor receptor)
- qsm (quasimodo)
- Rh7 (Rhodopsin 7)
- S6kII (Ribosomal protein S6 kinase II)
- Sik3 (Salt-inducible kinase 3)
- slmb (supernumerary limbs)
- slo (slowpoke)
- sxc (super sex combs)
- tara (taranis)
- Tdc2 (Tyrosine decarboxylase 2)
- tyf (twenty-four)
- unc79 (uncoordinated 79)
- unc80 (uncoordinated 80)
- upd1 (unpaired 1)
